Relations of Homo sapiens CARINH in curated interaction databases, through Pathway Commons

CARINH interacts with TRARG1 (BioGRID) [PMID 32296183]; UBQLN1 (IntAct/BioGRID) [PMID 32296183].